Organism: Homo sapiens
Source: Enrichr library Rare Diseases AutoRIF Gene Lists
Set type: genes associated with a disease
Resource: https://amp.pharm.mssm.edu/geneshot/

Genes (230):
NOTO GP2 ADM CTRL TLR9 DDC DCC SCT PIP TPK1 FAS TP63 VEGFA PAM FASLG BCR NCAM1 NF2 GPBAR1 ADD3 MSN POLI TRIO CD14 AIP
SPINK1 VPS18 SSTR3 CCK CYLD PDF APP PIGA RELA CRB3 NAPB TEF PKD1 SOX9 ABCB11 TLR7 CDX2 NOTCH2 KRT5 NODAL HIRA ECD CFTR RTEL1 KRT20
MUC6 HGD PKHD1 LOX CASP8 ICAM1 MAOA APC IL6 REN CDH1 BMF AUH AFP ACR TOX IDE CTNNB1 USF2 AQP1 CXCL1 CDC25A BTC GDA AVP
OLAH ZEB1 SSTR2 MUC1 IFT88 ARC CYP1A1 EBP SSTR5 INVS DUOX2 HCCS PKD2 CD68 AKT1 PRSS1 AHR CRP POR REG1A MMP14 HDAC1 NOS2 PTGS2 GPT
TGFB1 TTPA RECK PRKCSH ALB C2 CLU MARS1 SEC63 TLR3 BRCA2 CYP1A2 ABO HP NPPA CAST ANKRD11 SELL CCS ID1 CPZ TLR4 BAD MUC5AC FBN1
CHAD TSC2 OFD1 PPP2R2A MUC2 MAL MAP2K1 SP1 DAO CEACAM5 NOTCH1 NPHP1 CCR2 CLC CCL2 MKI67 PXDN EPCAM MYC PIK3CA CYS1 BIRC5 MOS BORA CXCR2
HNF1B CD81 CD34 FOXA3 TSC1 FSHR AGA TLR8 TMEM67 COIL HES1 ANG BRAF EGF TNF RNF43 WDR19 KMT2D TLN1 GAST SMAD4 F9 ACTG2 MIP CXCL5
PCNA MTOR FAP SCD SMS DLK1 DUOXA2 LAMC2 HGF TLR2 ACAN POLE GAN P2RX4 GLIS2 KY HAMP NMS KRT7 GRP BAX PARP1 NOS3 GAL ITCH
TRPM2 CD4 ONECUT1 IL33 PTS LUM EGFR SHBG GNAS MLN F2 NPHP3 TNC TG RAN INS VHL KRAS SRL MX1 AGER HNF4A GEM NAGA KDM6A
KIT MAP2K5 CDCA7L ASL EZH2

Gene list: Bile duct cysts
